Residual Cancer
Homo sapiens, DisGeNET, all sources

UMLS: C0242594
Class: Neoplastic Process

Score 0.3 or more (2):
CSF2, IL2

Score below 0.1, mostly text-mined (9):
- TP53 (tumor protein p53)
- CD274 (CD274 molecule)
- KLK3 (kallikrein related peptidase 3)
- CTNNB1 (catenin beta 1)
- ITGB3 (integrin subunit beta 3)
- TG (thyroglobulin)
- TFPI2 (tissue factor pathway inhibitor 2)
- PROM1 (prominin 1)
- NES (nestin)
